Organism: Dictyostelium discoideum
Source: Gene Ontology annotations
Aspect: biological process
Evidence codes: IMP mutant phenotype

Genes annotated directly (5):
- gefB (Ras guanine nucleotide exchange factor): acts upstream of or within, IMP PMID:12854977
- DDB_G0291009 (hypothetical protein): acts upstream of or within, IMP PMID:24132237 | involved in, IMP PMID:24132237
- rapB (Ras GTPase): involved in, IMP PMID:38884692
- rasS (Ras GTPase): acts upstream of or within, IMP PMID:12854977
- rapA (Ras GTPase): involved in, IMP PMID:34413965

GO term: negative regulation of cell migration
Any process that stops, prevents, or reduces the frequency, rate or extent of cell migration.
Identifier: GO:0030336
Synonyms: down regulation of cell migration; down-regulation of cell migration; downregulation of cell migration
Parent terms: is a regulation of cell migration; is a negative regulation of cell motility
Regulates: negatively regulates cell migration
